Organism: Homo sapiens
Source: Harmonizome dataset GeneSigDB Published Gene Signatures
Set type: PubMedID
Association: gene-PubMedID associations by PubMedID of publication reporting gene signature
Measurement: association by data aggregation

Genes (29):
AHCYL1 CD14 CDC5L CNP CYP1A2 DPT EIF2S3 FES HBP1 HLA-DQA1 IGBP1 ITGB2 LGALS1 LITAF MNDA MPP1 PCOLCE PTPRC RPA3 SLC12A7 SLC15A3 SLK SNRPG SPON2 SQLE
SRPX STMN1 TRIM25 VDAC2

Gene set: 16788756-Table2
Study: PMID:16788756
Link: http://genesigdb.org/genesigdb/signaturedetail.jsp?signatureId=16788756-Table2
